Organism: Mus musculus
Source: miEAA, GO Annotations indirect mature

microRNAs (1):
- mmu-miR-124-3p

microRNA set: uridine phosphorylase activity (GO:0004850)
